Disease: congenital muscular dystrophy due to LMNA mutation
Species: Caenorhabditis elegans
Database: Alliance of Genome Resources disease annotations
Description: A congenital muscular dystrophy characterized by autosomal dominant inheritance that has material basis in heterozygous mutation in the LMNA gene on chromosome 1q22.
Identifier: DOID:0110640
Synonyms: congenital muscular dystrophy LMNA-related; L-CMD; Mdcl
Parent terms: is a congenital muscular dystrophy; is a autosomal dominant disease; is a Laminopathies
Evidence codes: IEA electronic annotation

Associated genes (6):
- ifa-1 (Intermediate filament protein A;Intermediate filament protein ifa-1): implicated via orthology, IEA based on LMNA (Hsa)
- ifa-3 (Intermediate filament protein ifa-3): implicated via orthology, IEA based on LMNA (Hsa)
- ifb-2 (Intermediate filament protein ifb-2): implicated via orthology, IEA based on LMNA (Hsa)
- ifc-1 (Intermediate filament protein ifc-1): implicated via orthology, IEA based on LMNA (Hsa), Lmna (Mmu)
- lmn-1 (Lamin-1): implicated via orthology, IEA based on LMNA (Hsa), LamC (Dme), Lmna (Mmu)
- mua-6 (Intermediate filament protein ifa-2): implicated via orthology, IEA based on LMNA (Hsa)
